Organism: Caenorhabditis elegans
Source: Gene Ontology annotations
Aspect: molecular function
Evidence codes: IBA biological aspect of ancestor

Genes annotated directly (1):
- slc-25A10 (Mitochondrial dicarboxylate carrier): enables, IBA

GO term: thiosulfate transmembrane transporter activity
Enables the transfer of thiosulfate ions, HS2O3(1-), from one side of a membrane to the other.
Identifier: GO:0015117
Synonyms: thiosulphate transporter activity
Parent terms: is a sulfur compound transmembrane transporter activity
